Organism: Mus musculus
Source: Gene Ontology annotations
Aspect: biological process
Evidence codes: IMP mutant phenotype; ISO sequence orthology; ISS sequence or structural similarity

Genes annotated directly (4):
- Mapkbp1 (mitogen-activated protein kinase binding protein 1): involved in, ISS; ISO
- Havcr2 (hepatitis A virus cellular receptor 2): involved in, IMP PMID:22842346
- Arg2 (arginase type II): involved in, IMP PMID:27074721
- Pten (phosphatase and tensin homolog): involved in, ISO

GO term: negative regulation of defense response to bacterium
Any process that stops, prevents or reduces the frequency, rate or extent of defense response to bacterium.
Identifier: GO:1900425
Synonyms: down regulation of defence response to bacteria; down regulation of defence response to bacterium; down regulation of defense response to bacteria; down regulation of defense response to bacterium; down-regulation of defence response to bacteria; down-regulation of defence response to bacterium
Parent terms: is a negative regulation of response to biotic stimulus; is a negative regulation of defense response; is a negative regulation of response to external stimulus; is a regulation of defense response to bacterium
Regulates: negatively regulates defense response to bacterium
